coexpressed
Homo sapiens, Harmonizome dataset GeneRIF Biological Term Annotations

Set type: biological term
Association: gene-biological term associations from literature-supported statements describing functions of genes
Measurement: association by literature curation

Genes (265):
EIF2AK2, NCOR2, GNB4, PTK6, PLXNB1, HTR3D, HTR3E, MEIS1, GHSR, TCL1A, IL9, ATXN2, NRAS, CHMP1B, UMOD, MED21, TRPC1, KCNQ3, MMP14, PHOX2A, SCNN1B, MEST, PAX5, SLN, KIT,
SGMS2, HTR3C, PRDM1, TACSTD2, ATXN1, ACKR3, GJC3, TLR3, DRD1, PANX1, NMBR, ADRB3, GLP1R, ITPRIP, MIR196B, PLD2, GSTP1, CNOT7, TGFB1, TNFSF13, MMP7, ITGA6, HTR2B, TRPA1, PDGFA,
KRT35, KCNQ1, NR3C1, DISC1, CXADR, GPER1, KCNE1, CREBBP, E2F1, ZBTB16, PDGFRA, RAMP3, MIR33A, AURKB, RHO, CDH3, GRP, SPINK1, SLC47A1, MYH4, CCL5, MAPK3, IL1A, CBX1, AURKA,
UTS2R, CXCR4, TNF, KIF23, AAAS, CREB1, FOXP3, F11R, LCN2, PLCE1, DAZL, CCR2, TTN, GIPR, GRPR, MAPK1, DHX58, LAMP1, HLA-G, HCN4, PRL, ABCB1, MDM2, PSMB4, SLC47A2,
CD44, LOXL2, CNR1, ESRRA, RPS6KB2, ESRRB, NOTCH1, NRXN1, MYCN, TNFSF13B, GABBR1, HTT, STAT3, SLC4A1, HOXA11, CCND2, OPRM1, HIF1A, NOD2, SCNN1A, LCP2, FCGRT, SLC18A2, BOLL, NELL2,
KLRC1, MIR335, GSTM1, FOXO1, AGTR1, JAK2, DCDC2, FGF19, CTNNB1, CBLN1, TAC3, PANX3, LGR5, TNFSF9, CXCL12, ATM, NPHS1, IAPP, PLD1, SREBF2, ABCA4, RORC, SOD1, TLR2, TNFRSF11B,
HNRNPK, HOXA10, XPO1, SLAMF1, KISS1, EPO, DLG4, FGFR1, IST1, MIR10A, MET, NT5E, CDT1, EPOR, ERH, TRPM5, HLA-E, GJA1, MAPK9, ZEB2, CD24, ZEB1, EIF4EBP1, SLC22A8, FGFR4,
SKP1, ABCG2, MAPK8, PTGER3, SH2D1A, CCND1, MEFV, ERBB2, ERG, KCNE2, CD244, RAF1, SOCS3, PHOX2B, TNFSF10, GMNN, PRKACA, SIVA1, TIMP3, HOXA9, SCT, SLC22A6, PLN, KCNH2, PDLIM7,
ASIC3, MAPKBP1, GABRA1, ESRRG, PTGS2, TOB1, PROM1, SCN1B, PRKAR1A, GHRL, SCNN1G, PELP1, CCL2, HSPB1, FN1, PTHLH, FCAR, ESR1, IL17A, FUS, LHCGR, RNF112, SLC22A2, TP53, AKT2,
FBXO44, HSP90AA1, CR1, PAX3, PTGER2, CYP19A1, GJB6, HBEGF, EGFR, BRAF, MTOR, PAK5, ADAM17, DRD2, SST, DCAF8, ESR2, PDCD1, CFTR, RELA, FLT1, KIAA0319, SPP1, BIRC5, MKRN2,
DNAAF4, VEGFC, ZMIZ1, OXSR1, BUB1, XBP1, KCNQ2, NMB, ANXA5, CGB3, PDGFC, YAP1, MAP2K1, FCGR2A, SGMS1
